Organism: Mus musculus
Source: miEAA, miRPathDB GO Biological process mature

microRNAs (10):
mmu-miR-511-5p, mmu-miR-23a-3p, mmu-miR-135b-5p, mmu-miR-449b, mmu-miR-16-5p, mmu-miR-449c-5p, mmu-miR-582-5p, mmu-miR-135a-5p, mmu-miR-23b-3p, mmu-miR-532-5p

microRNA set: hormone metabolic process
